Organism: Homo sapiens
Source: miEAA, miRTarBase mature

microRNAs (57):
hsa-miR-6126, hsa-miR-4796-3p, hsa-miR-142-5p, hsa-miR-3127-3p, hsa-miR-5004-3p, hsa-miR-7-5p, hsa-miR-6734-3p, hsa-miR-4534, hsa-miR-8082, hsa-miR-17-5p, hsa-miR-665, hsa-miR-519d-3p, hsa-miR-106b-5p, hsa-miR-4280, hsa-miR-6880-5p, hsa-miR-6840-3p, hsa-miR-6832-3p, hsa-miR-3609, hsa-miR-548ah-5p, hsa-miR-6826-3p, hsa-miR-4802-5p, hsa-miR-5590-3p, hsa-miR-3646, hsa-miR-302f, hsa-miR-34a-5p,
hsa-miR-6077, hsa-miR-1910-3p, hsa-miR-7850-5p, hsa-miR-376a-2-5p, hsa-miR-526b-3p, hsa-miR-4635, hsa-miR-106a-5p, hsa-miR-6756-3p, hsa-miR-6134, hsa-miR-93-5p, hsa-miR-20a-5p, hsa-miR-298, hsa-miR-124-3p, hsa-miR-302b-5p, hsa-miR-7847-3p, hsa-miR-6511a-5p, hsa-let-7b-5p, hsa-miR-30c-5p, hsa-miR-302d-5p, hsa-miR-3190-3p, hsa-miR-3689d, hsa-miR-2681-3p, hsa-miR-6864-5p, hsa-miR-3935, hsa-miR-548c-3p,
hsa-miR-1252-5p, hsa-miR-219b-3p, hsa-miR-20b-5p, hsa-miR-570-3p, hsa-miR-1252-3p, hsa-miR-5582-3p, hsa-miR-6851-5p

microRNA set: LLPH
